Organism: Macaca mulatta
Source: Gene Ontology annotations
Aspect: biological process
Evidence codes: IEA electronic annotation

Genes annotated directly (1):
- IL10 (interleukin 10): involved in, IEA

Further genes annotated to more specific terms (112):
- ABHD17A (abhydrolase domain containing 17A, depalmitoylase)
- ACTG1 (actin gamma 1)
- ADAMTS18 (ADAM metallopeptidase with thrombospondin type 1 motif 18)
- ADRA2A (adrenoceptor alpha 2A)
- ADTRP (androgen dependent TFPI regulating protein)
- AJAP1 (adherens junctions associated protein 1)
- ALOX12 (arachidonate 12-lipoxygenase, 12S type)
- ALOX5 (arachidonate 5-lipoxygenase)
- ANO6 (anoctamin 6)
- ANXA1 (annexin A1)
- APOE (apolipoprotein E)
- APOH (apolipoprotein H)
- ARFGEF1 (ADP ribosylation factor guanine nucleotide exchange factor 1)
- C1QTNF1 (C1q and TNF related 1)
- CADM4 (cell adhesion molecule 4)
- CCN4 (cellular communication network factor 4)
- CD109 (CD109 molecule)
- CD36 (CD36 molecule)
- CD9 (CD9 molecule)
- CLASP1 (cytoplasmic linker associated protein 1)
- CLASP2 (cytoplasmic linker associated protein 2)
- CLDN1 (claudin 1)
- CLDN3 (claudin 3)
- CLDN4 (claudin 4)
- CLEC7A (C-type lectin domain containing 7A)
- CPB2 (carboxypeptidase B2)
- CRK (CRK proto-oncogene, adaptor protein)
- DMTN (dematin actin binding protein)
- DSC2 (desmocollin 2)
- DSG2 (desmoglein 2)
- DUOX1 (dual oxidase 1)
- DUOX2 (dual oxidase 2)
- EMILIN2 (elastin microfibril interfacer 2)
- ENPP4 (ectonucleotide pyrophosphatase/phosphodiesterase 4)
- EPHA4 (EPH receptor A4)
- EPHB2 (EPH receptor B2)
- EXTL3 (exostosin like glycosyltransferase 3)
- F11 (coagulation factor XI)
- F12 (coagulation factor XII)
- F2 (coagulation factor II, thrombin)
- F2R (coagulation factor II thrombin receptor)
- F2RL1 (F2R like trypsin receptor 1)
- F3 (coagulation factor III, tissue factor)
- FERMT1 (FERM domain containing kindlin 1)
- FERMT2 (FERM domain containing kindlin 2)
- FGA (fibrinogen alpha chain)
- FGB (fibrinogen beta chain)
- FGG (fibrinogen gamma chain)
- FOXA2 (forkhead box A2)
- FOXC2 (forkhead box C2)
- GRN (granulin precursor)
- HBEGF (heparin binding EGF like growth factor)
- HPSE (heparanase)
- HRAS (HRas proto-oncogene, GTPase)
- HRG (histidine rich glycoprotein)
- IL17A (interleukin 17A)
- IL33 (interleukin 33)
- INPP5F (inositol polyphosphate-5-phosphatase F)
- ITGB1 (integrin subunit beta 1)
- KANK1 (KN motif and ankyrin repeat domains 1)
- KLKB1 (kallikrein B1)
- KNG1 (kininogen 1)
- KREMEN1 (kringle containing transmembrane protein 1)
- LOC716890 (regenerating islet-derived protein 3-alpha)
- MDK (midkine)
- MMRN1 (multimerin 1)
- MPIG6B (megakaryocyte and platelet inhibitory receptor G6b)
- MTOR (mechanistic target of rapamycin kinase)
- MYLK (myosin light chain kinase)
- MYOZ1 (myozenin 1)
- NFE2L2 (NFE2 like bZIP transcription factor 2)
- OPN5 (opsin 5)
- PDGFA (platelet derived growth factor subunit A)
- PDGFB (platelet derived growth factor subunit B)
- PDGFRA (platelet derived growth factor receptor alpha)
- PF4 (platelet factor 4)
- PHLDB2 (pleckstrin homology like domain family B member 2)
- PLAU (plasminogen activator, urokinase)
- PLG (plasminogen)
- PRKCD (protein kinase C delta)
- PRKCE (protein kinase C epsilon)
- PRKG1 (protein kinase cGMP-dependent 1)
- PROC (protein C, inactivator of coagulation factors Va and VIIIa)
- PTPN6 (protein tyrosine phosphatase non-receptor type 6)
- PTPRS (protein tyrosine phosphatase receptor type S)
- RREB1 (ras responsive element binding protein 1)
- RTCA (RNA 3'-terminal phosphate cyclase)
- RTN4R (reticulon 4 receptor)
- RTN4RL1 (reticulon 4 receptor like 1)
- SCARF1 (scavenger receptor class F member 1)
- SERPINC1 (serpin family C member 1)
- SERPINE1 (serpin family E member 1)
- SERPINE2 (serpin family E member 2)
- SERPINF2 (serpin family F member 2)
- SH2B3 (SH2B adaptor protein 3)
- SMAD3 (SMAD family member 3)
- SMOC2 (SPARC related modular calcium binding 2)
- SRSF6 (serine and arginine rich splicing factor 6)
- ST3GAL4 (ST3 beta-galactoside alpha-2,3-sialyltransferase 4)
- STAT3 (signal transducer and activator of transcription 3)
- STK24 (serine/threonine kinase 24)
- TFPI (tissue factor pathway inhibitor)
- THBD (thrombomodulin)
- THBS1 (thrombospondin 1)
- TMEM97 (transmembrane protein 97)
- TMX1 (thioredoxin related transmembrane protein 1)
- TNF (tumor necrosis factor)
- VIL1 (villin 1)
- VTN (vitronectin)
- WNT4 (Wnt family member 4)
- XBP1 (X-box binding protein 1)
- ZC3H13 (zinc finger CCCH-type containing 13)

GO term: regulation of response to wounding
Any process that modulates the frequency, rate or extent of response to wounding.
Identifier: GO:1903034
Synonyms: regulation of physiological response to wounding
Parent terms: is a regulation of response to stress
Regulates: regulates response to wounding
Child terms with annotated genes: regulation of axon regeneration (10); regulation of wound healing (94); regulation of inflammatory response to wounding (10); negative regulation of response to wounding (62); positive regulation of response to wounding (47)
